# plasmalogen synthase activity

Organism: Homo sapiens
Source: Gene Ontology annotations
Aspect: molecular function
Evidence codes: IEA electronic annotation; ISS sequence or structural similarity

Catalysis of the reaction: 1-O-(1Z-alkenyl)-sn-glycero-3-phosphocholine + an acyl-CoA = 1-O-(1Z-alkenyl)-2-acyl-sn-glycero-3-phosphocholine + CoA.

Genes annotated directly (3):
- LPCAT1 (lysophosphatidylcholine acyltransferase 1): enables, IEA; ISS
- LPCAT2 (lysophosphatidylcholine acyltransferase 2): enables, IEA; ISS
- MBOAT2 (membrane bound glycerophospholipid O-acyltransferase 2): enables, IEA

Identifier: GO:0047159
Parent terms: is a acyltransferase activity, transferring groups other than amino-acyl groups
